oocyte development
Gallus gallus, Gene Ontology annotations

The process whose specific outcome is the progression of an oocyte over time, from initial commitment of the cell to its specific fate, to the fully functional differentiated cell.

Identifier: GO:0048599
Parent terms: is a germ cell development; part of oocyte differentiation
Child terms with annotated genes: oocyte growth (4); oocyte maturation (8); oocyte construction (6)
Aspect: biological process
Evidence codes: IEA electronic annotation

Genes annotated directly: involved in, IEA (4):
- YTHDC2 (YTH domain containing 2)
- NPPC (natriuretic peptide C)
- NPR2 (natriuretic peptide receptor 2)
- MEIOC (meiosis specific with coiled-coil domain)

Further genes annotated to more specific terms (16):
RAB24, TDRD1, TDRD5, ZAR1, YTHDF2, LOC121107539, TDRD7, RBP4, KMT2D, MOS, ZAR1L, DCAF13, TTR, PLD6, WASHC5, TDRKH
